Set: Anterior cingulate area, ventral part, 6b
Species: Mus musculus (genes given as human orthologs)
Database: Harmonizome dataset Allen Brain Atlas Adult Mouse Brain Tissue Gene Expression Profiles
Set type: tissue
Association: gene-tissue associations by differential expression of gene across tissues
Measurement: gene expression by in situ hybridization

High expression (607):
ZSWIM4, CDON, UBE2E2, PNPLA5, KRT80, C1orf162, GPR176, TBC1D24, KIAA1217, XRN1, SERINC2, SLC26A5, GK5, SDK2, FANCD2, MYL4, CFAP251, COL12A1, POLL, CEL, GNG12, MTR, SLC35F4, CLK3, YBX2,
ADAMTS16, KCNIP3, RGS11, DYDC2, ANTXRL, ARHGAP25, VWDE, CHSY3, PI15, NAALADL1, DIP2B, CYP17A1, PIP4K2C, OR56A4, ART3, PPP3R2, TEX47, HIVEP1, RAI14, ODAM, INPPL1, SLA, OSTN, FAM131B, TMEM63C,
ARL5B, OOEP, CCDC87, ZNF296, KCTD17, CDH11, BPIFA3, DOC2A, YWHAE, TTF2, KRT16, DMRT1, NOPCHAP1, ST6GAL2, GCFC2, SLC15A4, MBIP, PTGS1, USH2A, PTPN11, TM4SF5, CENPI, GRIK3, IGSF21, TLE4,
RELL1, PTP4A1, TBR1, SIM1, ABCB7, FMN2, OC90, SGTB, ZNF365, RMDN1, SRD5A1, CADM4, FTMT, PRICKLE1, NDST1, OR3A3, VPS13A, GALNT14, ANG, SPATA31F1, RASSF6, PASK, EPHB6, SREBF2, IMP4,
IP6K3, VPS4B, KLHDC3, CCN2, SLC1A2, SCG3, LYST, TMEM50A, RNPEP, DYRK2, FAM163B, HILPDA, MAP10, TANC2, SNAP25, LEFTY2, POLR2F, ATP6V0D1, EPS15, ELL2, P3H2, LIPN, TMEM151A, CDIPT, SLC35F1,
MRPL38, FCER1A, AFDN, EID1, NCALD, FXYD7, TTC9B, MALL, EDC4, SLC50A1, SSBP3, NEB, SEPTIN7, NPTX1, ZDHHC9, CLIC5, ATP6V1D, CRYL1, SCAMP5, C1orf56, ANXA7, MYO3A, HIP1R, DNM1, GGPS1,
LRP2, RABGAP1L, CCDC12, DTWD2, OPLAH, SCAI, PLAUR, AIRIM, TP53, PTK2, CCDC18, PFKP, DKK3, LRFN2, MADD, NUDT19, ATP6V0E2, PSMD2, GRM3, BUB1B, ATP13A1, MARCHF6, ZNF287, BMP3, PER3,
CWH43, C10orf90, HK1, DNAJC5B, RXFP2, VSIG10L, B3GALT2, ALDH1B1, OR4E2, OR10J5, FPR2, REG4, NANOS3, USPL1, TRPM5, PPP6R1, RIBC2, VAMP5, LENG9, ATP7A, C8orf34, PKP4, ARHGAP23, MAPK11, ITGA7,
UNC13A, ADNP, NTAQ1, TMEM74, LPCAT4, HS3ST2, CHST3, ATP6V0C, JADE3, HERC4, MMP16, PSMB10, PNP, ATP10B, GPAT2, CORT, TUT4, CCL5, LDHC, TRUB2, RUBCN, LIN7B, ME3, NUDT3, ROS1,
RUNX2, HNRNPLL, PPID, POLR1C, MTERF2, LYPD5, PLCL2, ZBTB12, PAK5, P4HA1, PCDHA12, OGFRL1, RAB26, USP43, SLC6A13, MPHOSPH9, LIMCH1, COMMD4, GTF3C1, SNRPN, BBLN, RNASE12, EXOC7, FER, PRRT3,
CDKL3, CNIH2, PRSS35, RPRM, PLA2G1B, STMN1, TBC1D25, ALG6, HPCAL4, MNAT1, PGAM5, TEDC1, MAP3K5, MECP2, C6orf163, SHLD1, SNW1, NT5C3A, SRPK1, CHN1, FOXM1, DUSP7, DACT1, DYNLL1, NPEPL1,
SLC30A5, UBE2U, FRRS1L, SSTR4, ABCD2, SEMA5A, CHGB, CPE, CHRNA5, GPM6A, WWOX, CHIT1, RBBP9, BRME1, FAM47A, NCF1, NPTX2, SNX13, SYT12, METTL9, PRDM1, FBLN2, ATF6, EIF4G3, NDUFB9,
NMRAL1, ALDH3A1, SLC25A43, TEX38, TMEM132A, TRIM50, SEPTIN3, GLB1L2, ERBIN, KREMEN1, NCK2, PDPK1, GRK1, AHR, EMC3, SULF2, CREG2, SYN1, HNMT, TFR2, TSC2, PIANP, ITSN2, CWC25, ALX4,
SEMA5B, UQCC4, CORIN, COPS7A, PJVK, CPLX3, UNC5A, MYO5A, ADAM18, IL17RA, C4orf46, JUP, TMEM45A, ROCK2, CIPC, RNF186, SLC2A9, PPP1R37, CNTN1, SPN, IER5, KIF26A, SMAP1, SPOCK1, GRM8,
RAP1GDS1, INTS12, STK32C, MRRF, POLR2H, PHRF1, TMEM178A, CNTLN, KLF10, SLC39A11, SFT2D1, LYPD6, MARS2, C11orf52, ATP2A2, RNF14, PRRC1, PPP3CB, VAMP2, MRPS24, ISG20, IRF4, HECW2, RILPL2, CRISP1,
CSMD1, ZAR1, OSTM1, LDHA, BRK1, GBA2, FBXO9, USP7, CLCF1, STIM2, KLHL20, SH3GL2, NDUFC2, CYB5A, USP34, MPHOSPH10, GNB1, CSGALNACT1, RNF141, RNASEL, GALNT9, PPME1, NECAB3, NDFIP2, TCP1,
MARCHF10, WIPF2, SNCA, NAALADL2, MMP17, MAN1C1, ASAP1, RASAL1, FRMPD4, USF2, DENND4B, RAB1A, ZFPM2, ACOT1, POPDC2, MAGI2, PPP1CB, ADGRL1, RSPO1, TLE1, RNF133, LACTB2, SV2B, SATB1, ASAP2,
NSD3, VIPR1, LSS, SLC25A42, HOXD12, PTPRU, HDAC4, WDR91, FAR1, TAS2R46, UBE2K, ARNT, OR5A1, GRK3, SEL1L3, PTP4A3, SPMIP5, EIF4A1, STX6, STK25, SRPX, TREML2, OCEL1, PRSS12, NMT1,
NCAPG, LRP4, GPD1, RNF114, TSPAN5, CENPK, ERCC1, ZNF488, SPMIP8, CTCF, BTBD8, IGF1R, DSG3, AFAP1L1, JAG1, AFP, WDR1, TTC36, MLF2, ZBTB38, ARK2C, TRAK2, MDGA2, FAM76A, TAS2R10,
DENND4A, LSP1, CHRM3, PLXNB3, NT5C1A, SCN2A, ADAM10, NDUFAF4, PRKCE, ATP2B2, MEGF10, DENND4C, ESF1, CEBPD, MLYCD, ADCY1, ORC4, PPARA, IL11RA, PSD3, CDK13, RPL27, ADGRG6, SMNDC1, OPA3,
NIT1, RAB39B, ICA1, PPP6C, HMGXB3, HTATIP2, AP2S1, MARK2, ZC3H12D, NCBP2, PCDHA5, NCF4, PFKL, BHLHE23, COX15, ETV5, TMEM40, UBN1, CRKL, ADCY2, CDH9, LRP1, ZNF408, SYT6, USP46,
KDM6B, DLGAP1, TACR2, RPH3A, MTMR7, NKAIN3, KAT14, WASF3, GRK4, ARNT2, TFEB, CSNK1A1, JMY, ST3GAL5, SYT7, RAP1B, SLC8A1, CAP2, TLL1, LRATD2, DTX4, PDE1A, CNIH3, TM7SF2, IZUMO1R,
CYB5R4, PARP12, TYROBP, CCDC185, TFCP2L1, CA13, ITGA8, FCRL1, SLC25A22, HIVEP3, TPR, GATAD2B, DMAC1, KCNMB4, CXXC5, CTSG, DPM2, SEC14L3, OLR1, NR2F2, LUC7L3, CD69, GZF1, ZBTB6, EMSY,
SOX8, EPN2, NUDT7, RAPGEF1, SHCBP1L, LRRC38, NASP, PRADC1, CLN6, SLC39A1, SLC22A23, TRHDE, SPRED2, NXT1, XKR9, CDK8, KIAA0319, PTPN20, C1orf210, PTPRE, TIMM21, PPAN, DLG2, CYFIP2, ANKH,
OR4K5, FYB2, TIMM17A, TMTC2, NFIX, KLRD1, MPP7

Low expression (468):
GLDN, ABCB4, TMCO4, CHST6, GPR141, LIM2, FASLG, TREML1, PARD3, LRRC18, C3, SHMT2, LCP1, ARL11, UNC13D, EMP3, FBRS, ITIH2, PRELP, SCGB3A2, LCA5L, ANKUB1, EGFL6, LOC152586, C12orf42,
SPON2, MARCHF3, SEPTIN6, HMCN1, CLDN17, MBD5, GBP2, METTL22, DPY19L4, NLRP5, SNX27, LOC100507656, ASF1B, KRT26, TSR3, STK3, CHIA, MMEL1, PRRG4, ZNF420, CUX2, GIMAP6, DPF3, PROC, ZC3H12C,
SLC41A3, TTLL3, NLRP2, MPP4, GOLT1A, JUND, LPIN3, CDH17, PIEZO2, LYG1, PGM3, SPMAP2L, ZNF598, CLEC4D, MYBPH, CLEC6A, NMUR2, MPPED2, ATP2C2, COL9A2, MUSTN1, PKD1L3, ITIH5, DNAH7, GSTM4,
LDOC1, NSG1, TSTD1, TNFSF13B, DHX34, BCL2A1, PP2D1, SINHCAF, SLC35D2, RETN, SDR42E1, EFL1, IDO1, ACCS, UBE2F, SLC22A12, GDF9, DYNLT2B, MMP21, TRDN, CDH22, NOD2, FHIT, CCL19, CCR9,
MATN3, MPZL2, SACK1H, CBR1, ATAD2B, SDCBP2, ARTN, TMEM267, SYNE1, GPR151, OR6S1, VAT1L, CARD9, TFB1M, CD19, FIGNL1, MNMIP1, SRGAP1, EPHX1, DBP, ACAP1, FIMP1, KARS1, PTGDR2, RIPOR3,
ARL9, SSC4D, FKBP11, LYZL1, NEK4, MAP3K11, IL24, A3GALT2, SLC34A2, ITGB3BP, G6PC2, ZSWIM8, GPR171, PROCR, EPHA6, DYNLT5, CCDC137, TIMP2, SYTL3, SPO11, ALDH16A1, FMOD, ANKRD6, RSPO4, SLC51B,
EPB41L5, TMPRSS6, SLC10A6, PHKB, CHPT1, TRIB3, SLC9A3, KIF23, GNAT3, TRPM1, ISLR, NFATC4, POLR2B, ANKRD35, YAE1, HSD17B2, FSCN3, CMTM3, TRAF3IP3, TSPAN9, ARAP1, COA4, IRGM, DMC1, CCDC54,
ZBBX, TEX22, BMP6, CAVIN2, MYO1F, ZNF750, PHF1, ANKRD2, CBLN4, LIMS1, ANKRD16, DCDC2, HBEGF, IL2RB, CYSRT1, OGFOD3, A2M, SERPING1, PRR16, ELMO3, ID4, TXNRD2, MEPE, HOXA7, TMCC2,
EIF3G, FGD5, CAND2, CRIPTO, HERPUD1, KPTN, NME4, MAP3K1, ATP1B2, AADAC, VARS2, AGFG2, ZCCHC4, PRSS37, MRPS5, ASPH, TNFSF8, SLAMF6, GP6, C1orf53, GUCY2F, GCK, ESRP2, TNK1, DYDC1,
FGFBP3, BTG1, FBF1, PGD, TMEM255B, SMOC1, NAGA, PLAAT3, PARP16, DDRGK1, INSRR, DRAM2, TPP1, CD274, PIF1, AOAH, PAPPA2, CNTNAP2, LRRC32, GLYCTK, LPAR3, CALB2, IDH3G, NUTF2, COL11A1,
KMO, PLPP5, CD14, ASF1A, PAK2, RCL1, ADAM32, MAPKAPK2, SYNC, CDH26, APOE, LHX9, CELA1, RFX3, CCL22, CAMK2D, ZHX1, LAMA1, PUDP, TMEM234, DTNA, GREB1, PRDM16, RBM47, WNT7A,
ARMH4, C10orf62, FBXO43, GJA8, LSMEM1, NUBPL, HLX, ZNF518A, TMEM202, CBY3, HAUS8, PLPP4, CCDC136, ANGPT1, CYP2U1, ZBTB14, PIPOX, ALKBH6, ZNF446, GATA4, LRP5, ALG9, NUP155, CYP4F12, ESYT3,
CNBD2, ZNF208, IFI16, GJA5, CST3, LRRC69, TFAP2B, DRC11, MEX3A, ARHGEF5, SHANK2, COMMD5, FGB, EHD4, NEK5, TRIM26, EBF3, PTBP3, STYK1, MPDU1, CD86, MIDEAS, MRPL57, TMEM95, ELK3,
REX1BD, ACKR5, CCKAR, SCFD2, TMEM185B, EMC9, TRIM24, SMC1B, GCKR, BTBD9, CRYBG3, TBATA, EPS15L1, HAPLN2, TAS2R39, SLC35D4, SLC35G1, RBM19, TMEM128, ACSM3, DNAH10, TDRD9, TAP1, KRT28, AWAT2,
TMEM232, FAM193A, ATL3, PPCS, FBXO44, IL7R, RENBP, SLAMF9, HSF5, PCDHB16, CCDC85A, LRMDA, KCNK13, APOA2, HYAL3, GORASP2, AKTIP, ACADSB, AOX1, IKZF1, PELI3, CPXCR1, LOC102723899, MAGEB18, PLSCR3,
ADGRE1, CATSPERB, PATZ1, FAM76B, SRXN1, LTBP1, SLC13A3, RNF207, TRIM47, C5orf52, FANK1, GPC3, PFDN2, FN1, OAZ2, RASSF8, OOSP2, DQX1, SPARC, TNS2, GHSR, MED12, RTL4, CPA1, ALDH9A1,
ARRDC1, TMX2, TAFA5, FAM20C, ABHD5, CYP2S1, WDFY2, CACNB2, TBC1D4, PGR, TKFC, TEFM, COL9A1, ENGASE, FLI1, FGF1, ODAD2, CXCR5, ULBP1, KIRREL2, CGNL1, IGFBP2, PNMA8B, MCOLN3, MREG,
DBI, SLC39A12, DNER, CDCP2, COL1A2, HOXD8, NKAIN2, PLEKHF2, NRSN2, IFI35, DNAAF19, ZBTB33, UGT1A3, HES7, ZFAND2B, B3GNT4, ABRAXAS2, CLN3, CNTFR, ZNF521, PCSK6, ETS1, RSPO3, BTBD16, FSHB,
CLK2, ZNF454, ANKDD1B, SYCP3, MPZ, FHL1, CHLSN, DCDC1, PIGX, PITPNM1, IVD, MCRIP2, OTP, BCL2L10, TRIML1, FBLN1, ADCY4, DNAJC1
